GOBP_REGULATION_OF_MUSCLE_ADAPTATION
Homo sapiens, MSigDB 2026.2.Hs, GO biological process

regulation of muscle adaptation

Exact source: GO:0043502

Members (91):
- PDE9A (phosphodiesterase 9A)
- G6PD (glucose-6-phosphate dehydrogenase)
- TNFRSF1A (TNF receptor superfamily member 1A)
- CAMK2B (calcium/calmodulin dependent protein kinase II beta)
- MTPN (myotrophin)
- MYMK (myomaker, myoblast fusion factor)
- MIR19B1 (microRNA 19b-1)
- APLNR (apelin receptor)
- MIR34B (microRNA 34b)
- KLF4 (KLF transcription factor 4)
- MIR1-1 (microRNA 1-1)
- ADRA1A (adrenoceptor alpha 1A)
- SLC9A1 (solute carrier family 9 member A1)
- CAV3 (caveolin 3)
- STUB1 (STIP1 homology and U-box containing protein 1)
- PARP1 (poly(ADP-ribose) polymerase 1)
- DMD (dystrophin)
- MIR25 (microRNA 25)
- TNFRSF1B (TNF receptor superfamily member 1B)
- MIR17 (microRNA 17)
- LMCD1 (LIM and cysteine rich domains 1)
- SCN5A (sodium voltage-gated channel alpha subunit 5)
- MIR34C (microRNA 34c)
- MIR199A1 (microRNA 199a-1)
- IL10 (interleukin 10)
- SMAD3 (SMAD family member 3)
- MYOG (myogenin)
- IGF1 (insulin like growth factor 1)
- JUND (JunD proto-oncogene, AP-1 transcription factor subunit)
- RGS2 (regulator of G protein signaling 2)
- ADCY10 (adenylate cyclase 10)
- P2RX4 (purinergic receptor P2X 4)
- FOXP1 (forkhead box P1)
- NR4A3 (nuclear receptor subfamily 4 group A member 3)
- GSK3A (glycogen synthase kinase 3 alpha)
- YY1 (YY1 transcription factor)
- MIR145 (microRNA 145)
- MIR214 (microRNA 214)
- GLRX3 (glutaredoxin 3)
- FOXO1 (forkhead box O1)
- CAMK2G (calcium/calmodulin dependent protein kinase II gamma)
- TOMM70 (translocase of outer mitochondrial membrane 70)
- MIR208A (microRNA 208a)
- ATP2B4 (ATPase plasma membrane Ca2+ transporting 4)
- LMNA (lamin A/C)
- IL10RA (interleukin 10 receptor subunit alpha)
- ACTN3 (actinin alpha 3)
- GATA5 (GATA binding protein 5)
- MIR20A (microRNA 20a)
- MIR133A1 (microRNA 133a-1)
- PAK1 (p21 (RAC1) activated kinase 1)
- BMP10 (bone morphogenetic protein 10)
- EDN1 (endothelin 1)
- NOTCH1 (notch receptor 1)
- ARRB2 (arrestin beta 2)
- MRGPRD (MAS related GPR family member D)
- NOS3 (nitric oxide synthase 3)
- PRKCA (protein kinase C alpha)
- MIR499A (microRNA 499a)
- CAMK2D (calcium/calmodulin dependent protein kinase II delta)
- PPARA (peroxisome proliferator activated receptor alpha)
- MIR19A (microRNA 19a)
- TWF1 (twinfilin actin binding protein 1)
- CASQ1 (calsequestrin 1)
- IL6ST (interleukin 6 cytokine family signal transducer)
- CERS1 (ceramide synthase 1)
- DAG1 (dystroglycan 1)
- ROCK2 (Rho associated coiled-coil containing protein kinase 2)
- ADRA1B (adrenoceptor alpha 1B)
- PPARG (peroxisome proliferator activated receptor gamma)
- MLIP (muscular LMNA interacting protein)
- HAND2 (heart and neural crest derivatives expressed 2)
- MIR199B (microRNA 199b)
- FBXO32 (F-box protein 32)
- FOXO3 (forkhead box O3)
- CTDP1 (CTD phosphatase 1)
- RGS4 (regulator of G protein signaling 4)
- MIR208B (microRNA 208b)
- ACACB (acetyl-CoA carboxylase beta)
- SMAD4 (SMAD family member 4)
- MEF2A (myocyte enhancer factor 2A)
- ROCK1 (Rho associated coiled-coil containing protein kinase 1)
- IGFBP5 (insulin like growth factor binding protein 5)
- MIR21 (microRNA 21)
- ERRFI1 (ERBB receptor feedback inhibitor 1)
- NOL3 (nucleolar protein 3)
- TRIM63 (tripartite motif containing 63)
- AGT (angiotensinogen)
- HDAC4 (histone deacetylase 4)
- AKAP6 (A-kinase anchoring protein 6)
- TRPC3 (transient receptor potential cation channel subfamily C member 3)
